PMC2277498__F3
Homo sapiens, Harmonizome dataset PFOCR Pathway Figure Associations 2023

Pharmokinetic Limitations of Antioxidant Treatment for COPD (Pathway Figure Optical Character Recognition, )

Study: PMC2277498
Link: https://pfocr.wikipathways.org/figures/PMC2277498__F3.html
Set type: pathway

Genes (9):
APP TRADD BAD TRAF2 XIAP TNF FADD RELA BID
